# cell communication by electrical coupling

Organism: Bos taurus
Source: Gene Ontology annotations
Aspect: biological process
Evidence codes: IBA biological aspect of ancestor; IEA electronic annotation

The process that mediates signaling interactions between one cell and another cell by transfer of current between their adjacent cytoplasms via intercellular protein channels.

Genes annotated directly (4):
- GJA1 (gap junction protein alpha 1): involved in, IBA; IEA
- GJB2 (gap junction protein beta 2): involved in, IEA
- GJB6 (gap junction protein beta 6): involved in, IEA
- GJC2 (gap junction protein gamma 2): involved in, IEA

Further genes annotated to more specific terms (2):
- GJA5 (gap junction protein alpha 5)
- GJC1 (gap junction protein gamma 1)

Identifier: GO:0010644
Parent terms: is a cell communication
Child terms with annotated genes: cell communication by electrical coupling involved in cardiac conduction (2)
